Curated Gene Ontology annotations of one organism
Evidence codes: IDA direct assay

4 iron, 4 sulfur cluster binding (molecular function, GO:0051539)
- Q71EW5 (Acetylene hydratase): enables, IDA PMID:7592321

acetylene hydratase activity (molecular function, GO:0018818)
- Q71EW5: enables, IDA PMID:7592321

molybdopterin cofactor binding (molecular function, GO:0043546)
- Q71EW5: enables, IDA PMID:7592321

Organism: Syntrophotalea acetylenica
